GO term: free fatty acid 2-hydroxylase activity
Species: Macaca mulatta
Database: Gene Ontology annotations
Description: Catalysis of the reaction: a 1,2-saturated fatty acid + 2 Fe(II)-[cytochrome b5] + 2 H+ + O2 = a (R)-2-hydroxy fatty acid + 2 Fe(III)-[cytochrome b5] + H2O. Note that the substrate is a free fatty acid, not a fatty acyl chain within a sphingolipid.
Identifier: GO:0120520
Parent terms: is a fatty acid 2-hydroxylase activity
Aspect: molecular function
Evidence codes: IEA electronic annotation

Genes annotated directly (1):
- FA2H (fatty acid 2-hydroxylase): enables, IEA
